LINC01911
Homo sapiens, Enrichr library lncHUB lncRNA Co-Expression

Set type: genes whose expression correlates most with the named gene across public RNA-seq samples
Resource: https://amp.pharm.mssm.edu/lnchub/

Genes (100):
- ACOT6 (acyl-CoA thioesterase 6)
- ACOX1 (acyl-CoA oxidase 1)
- ADAMTS3 (ADAM metallopeptidase with thrombospondin type 1 motif 3)
- ADRB3 (adrenoceptor beta 3)
- AFF4 (ALF transcription elongation factor 4)
- ARHGAP29 (Rho GTPase activating protein 29)
- ARHGEF3 (Rho guanine nucleotide exchange factor 3)
- ARL13A (ARF like GTPase 13A)
- ASIC5 (acid sensing ion channel subunit family member 5)
- BRAF (B-Raf proto-oncogene, serine/threonine kinase)
- CACNB4 (calcium voltage-gated channel auxiliary subunit beta 4)
- CACUL1 (CDK2 associated cullin domain 1)
- CCNYL1 (cyclin Y like 1)
- CCSER1 (coiled-coil serine rich protein 1)
- CD200R1L (CD200 receptor 1 like)
- CFH (complement factor H)
- COBLL1 (cordon-bleu WH2 repeat protein like 1)
- CPA4 (carboxypeptidase A4)
- DAPK1 (death associated protein kinase 1)
- DLEU7 (deleted in lymphocytic leukemia 7)
- DOCK1 (dedicator of cytokinesis 1)
- FAM47A (family with sequence similarity 47 member A)
- FBXW12 (F-box and WD repeat domain containing 12)
- FRAS1 (Fraser extracellular matrix complex subunit 1)
- FREM2 (FRAS1 related extracellular matrix 2)
- FSCB (fibrous sheath CABYR binding protein)
- FSIP2 (fibrous sheath interacting protein 2)
- GABRE (gamma-aminobutyric acid type A receptor subunit epsilon)
- GALNTL5 (polypeptide N-acetylgalactosaminyltransferase like 5)
- GAS1 (growth arrest specific 1)
- GCNT4 (glucosaminyl (N-acetyl) transferase 4)
- GCNT7 (glucosaminyl (N-acetyl) transferase family member 7)
- GCSAM (germinal center associated signaling and motility)
- GDF5 (growth differentiation factor 5)
- GDF5-AS1 (GDF5 antisense RNA 1)
- GJA9 (gap junction protein alpha 9)
- GPC3 (glypican 3)
- GPR52 (G protein-coupled receptor 52)
- HTR1E (5-hydroxytryptamine receptor 1E)
- HTR3B (5-hydroxytryptamine receptor 3B)
- IMPG1 (interphotoreceptor matrix proteoglycan 1)
- IQCM (IQ motif containing M)
- KCTD8 (potassium channel tetramerization domain containing 8)
- LDHAL6B (lactate dehydrogenase A like 6B)
- LIMD1 (LIM domain containing 1)
- LRIT1 (leucine rich repeat, Ig-like and transmembrane domains 1)
- MBD5 (methyl-CpG binding domain protein 5)
- MBNL3 (muscleblind like splicing regulator 3)
- MEST (mesoderm specific transcript)
- MRGPRX1 (MAS related GPR family member X1)
- MRGPRX2 (MAS related GPR family member X2)
- MYO6 (myosin VI)
- OR13H1 (olfactory receptor family 13 subfamily H member 1)
- PAN2 (poly(A) specific ribonuclease subunit PAN2)
- PDIA2 (protein disulfide isomerase family A member 2)
- PHF6 (PHD finger protein 6)
- PKD1L1 (polycystin 1 like 1, transient receptor potential channel interacting)
- PPARG (peroxisome proliferator activated receptor gamma)
- PRG4 (proteoglycan 4)
- PROCR (protein C receptor)
- PRR9 (proline rich 9)
- PTPRQ (protein tyrosine phosphatase receptor type Q)
- PXT1 (peroxisomal testis enriched protein 1)
- RNF113B (ring finger protein 113B)
- SBSPON (somatomedin B and thrombospondin type 1 domain containing)
- SCO1 (synthesis of cytochrome C oxidase 1)
- SGPL1 (sphingosine-1-phosphate lyase 1)
- SLC15A5 (solute carrier family 15 member 5)
- SLC35F5 (solute carrier family 35 member F5)
- SLC60A2 (solute carrier family 60 member 2)
- SLC9C1 (solute carrier family 9 member C1)
- SMAD5 (SMAD family member 5)
- SPAM1 (sperm adhesion molecule 1)
- SUMO4 (small ubiquitin like modifier 4)
- SYNE1 (spectrin repeat containing nuclear envelope protein 1)
- TAMM41 (TAM41 mitochondrial translocator assembly and maintenance homolog)
- TANC2 (tetratricopeptide repeat, ankyrin repeat and coiled-coil containing 2)
- TAS2R13 (taste 2 receptor member 13)
- TAS2R19 (taste 2 receptor member 19)
- TAS2R20 (taste 2 receptor member 20)
- TAS2R3 (taste 2 receptor member 3)
- TAS2R30 (taste 2 receptor member 30)
- TAS2R39 (taste 2 receptor member 39)
- TAS2R46 (taste 2 receptor member 46)
- TAS2R50 (taste 2 receptor member 50)
- TBL1XR1 (TBL1X/Y related 1)
- TEX47 (testis expressed 47)
- TGFB3 (transforming growth factor beta 3)
- TM4SF1 (transmembrane 4 L six family member 1)
- TPR (translocated promoter region, nuclear basket protein)
- UGGT2 (UDP-glucose glycoprotein glucosyltransferase 2)
- WDR33 (WD repeat domain 33)
- WDR74 (WD repeat domain 74)
- WNT2B (Wnt family member 2B)
- ZNF124 (zinc finger protein 124)
- ZNF564 (zinc finger protein 564)
- ZNF66 (zinc finger protein 66)
- ZNF726 (zinc finger protein 726)
- ZNF91 (zinc finger protein 91)
- ZNF98 (zinc finger protein 98)
